interleukin-22 receptor binding
Rattus norvegicus, Gene Ontology annotations

Binding to an interleukin-22 receptor.

Identifier: GO:0045518
Parent terms: is a cytokine receptor binding
Aspect: molecular function
Evidence codes: IEA electronic annotation; ISO sequence orthology

Genes annotated directly (1):
- Il20 (interleukin 20): enables, IEA; ISO
